# meiotic spindle organization

Organism: Aspergillus nidulans FGSC A4
Source: Gene Ontology annotations
Aspect: biological process
Evidence codes: IBA biological aspect of ancestor

A process that is carried out at the cellular level which results in the assembly, arrangement of constituent parts, or disassembly of the microtubule spindle during a meiotic cell cycle.

Genes annotated directly (1):
- mipA: involved in, IBA

Further genes annotated to more specific terms (2):
- cdcA (phosphoprotein phosphatase CDC14)
- klpA

Identifier: GO:0000212
Synonyms: meiotic spindle organisation; spindle organization during meiosis
Parent terms: is a spindle organization; is a meiotic cell cycle process
Child terms with annotated genes: meiotic spindle disassembly (1); meiotic spindle assembly (1)
